GO0036150 phosphatidylserine acyl chain remodeling
Homo sapiens, miEAA, miRWalk GO mature

microRNAs (20):
hsa-miR-10a-5p, hsa-miR-331-3p, hsa-miR-98-5p, hsa-miR-99b-5p, hsa-miR-146b-5p, hsa-miR-449c-5p, hsa-miR-124-3p, hsa-let-7b-5p, hsa-miR-15a-5p, hsa-miR-326, hsa-miR-128-3p, hsa-miR-2116-3p, hsa-miR-30a-5p, hsa-miR-10b-5p, hsa-miR-92a-3p, hsa-miR-338-3p, hsa-miR-335-5p, hsa-miR-125a-5p, hsa-miR-125b-5p, hsa-miR-92b-3p
